microRNA set: Highly expressed in Mast cell
Species: Mus musculus
Database: miEAA, Cellular miRNAome Highly expressed mature

microRNAs (13):
- mmu-miR-148a-3p
- mmu-let-7c-5p
- mmu-miR-191-5p
- mmu-miR-99b-5p
- mmu-let-7f-5p
- mmu-miR-21a-5p
- mmu-miR-26a-5p
- mmu-miR-146a-5p
- mmu-miR-181a-5p
- mmu-miR-10a-5p
- mmu-miR-27a-3p
- mmu-miR-22-3p
- mmu-miR-125a-5p
